Relations of Homo sapiens IL11RA in curated interaction databases, through Pathway Commons

IL11RA interacts with HNF4A (BIND) [PMID 14988562]; IL11 (IntAct/DIP/HPRD) [PMID 7670098, 8940087, 10504396, 26551460]; IL6ST (HPRD) [PMID 10504396]; MYL12A (IntAct) [PMID 21457715]; OLFM4 (IntAct/BioGRID) [PMID 32296183]; PPP1R12A (IntAct) [PMID 21457715]; USP40 (BioGRID) [PMID 35605301].